# LESTAURTINIB

Organism: Homo sapiens
Source: Probes & Drugs

Targets (357):
- EPHA4: biochemical pActivity 5.77
- ABL2: biochemical pActivity 5.19
- SIK1: biochemical pActivity 7.09
- ULK1: biochemical pActivity 6.0
- PRKCQ: biochemical pActivity 7.0
- ULK3: biochemical pActivity 8.31
- MAP3K20: biochemical pActivity 5.17
- CAMK4: biochemical pActivity 5.52
- PIM3: biochemical pActivity 7.75
- LATS1 (large tumor suppressor kinase 1): inhibitor; biochemical pActivity 7.52
- NIM1K: biochemical pActivity 5.75
- CSNK2A2: biochemical pActivity 6.38
- DYRK1B: biochemical pActivity 7.54
- PRKD1: biochemical pActivity 7.85
- KMT2A: biochemical pActivity 4.8
- PRKCD: biochemical pActivity 6.62
- PAK1: biochemical pActivity 7.52
- PIK3CB: biochemical pActivity 5.17
- EGFR: biochemical pActivity 6.1
- NEK7: biochemical pActivity 5.4
- PIK3CD: biochemical pActivity 5.4
- PDGFRA: biochemical pActivity 6.44
- CIT: biochemical pActivity 7.07
- BMP2K: biochemical pActivity 7.8
- CDK13: biochemical pActivity 6.0
- BRSK1: biochemical pActivity 7.6
- TBK1: biochemical pActivity 7.75
- MAST1: biochemical pActivity 7.72
- CAMK2B (calcium/calmodulin dependent protein kinase II beta): biochemical pActivity 7.23
- TGFBR1: biochemical pActivity 6.92
- MAP4K3 (mitogen-activated protein kinase kinase kinase kinase 3): biochemical pActivity 6.96
- MAP3K19: biochemical pActivity 9.28
- MAP3K4: biochemical pActivity 5.58
- ALK: biochemical pActivity 7.15
- FYN: biochemical pActivity 7.08
- PAK5: biochemical pActivity 7.62
- PRKAA2: biochemical pActivity 7.25
- CAMK2A: biochemical pActivity 8.0
- IKBKE: biochemical pActivity 7.96
- AURKB: biochemical pActivity 7.8
- FLT1: biochemical pActivity 6.92
- NQO2 (N-ribosyldihydronicotinamide:quinone dehydrogenase 2): biochemical pActivity 5.49
- MAPK13: biochemical pActivity 5.46
- LATS2: inhibitor; biochemical pActivity 9.0
- MAPK9: biochemical pActivity 6.5
- TNIK: biochemical pActivity 8.27
- DAPK2: biochemical pActivity 7.2
- JAK2 (Janus kinase 2): biochemical pActivity 8.54; cellular pActivity 8.0
- MAP2K7: biochemical pActivity 7.1
- PIK3CG: biochemical pActivity 6.46
- IRAK3 (interleukin 1 receptor associated kinase 3): biochemical pActivity 7.8
- CAMK1D: biochemical pActivity 7.33
- PRKAG1: biochemical pActivity 6.05
- NTRK2: biochemical pActivity 7.85
- SLK (STE20 like kinase): biochemical pActivity 7.46
- STK25: biochemical pActivity 7.01
- MYLK: biochemical pActivity 7.89
- STK26: biochemical pActivity 6.64
- PLK3: biochemical pActivity 5.64
- NTRK1: biochemical pActivity 8.08
- MYO3B (myosin IIIB): biochemical pActivity 6.11
- GAK: biochemical pActivity 8.14
- CHUK: biochemical pActivity 8.05
- CLK2: biochemical pActivity 7.36
- PRKCA: biochemical pActivity 6.2
- MARK2: biochemical pActivity 7.85
- TTK: biochemical pActivity 8.19
- MERTK: biochemical pActivity 7.5
- PAK4: biochemical pActivity 7.62
- MAP3K2: biochemical pActivity 8.32
- PRKG1: biochemical pActivity 6.43
- PRKCH: biochemical pActivity 6.85
- PRKCE: biochemical pActivity 6.8
- SYK: biochemical pActivity 8.02
- RPS6KA5: biochemical pActivity 6.54
- INSRR: biochemical pActivity 5.75
- MKNK2 (MAPK interacting serine/threonine kinase 2): biochemical pActivity 8.85
- RPS6KB1: biochemical pActivity 6.93
- MAP4K1: biochemical pActivity 7.42
- PAK6: biochemical pActivity 8.0
- BMPR1B: biochemical pActivity 7.24
- KIT: biochemical pActivity 7.35
- MAP3K15: biochemical pActivity 8.47
- DMPK: biochemical pActivity 6.62
- CASK: biochemical pActivity 6.48
- TESK1 (testis associated actin remodelling kinase 1): biochemical pActivity 6.54
- AAK1: biochemical pActivity 8.51
- ERBB4: biochemical pActivity 5.85
- CAMK1G: biochemical pActivity 6.33
- PRKD3: biochemical pActivity 8.05
- TSSK1B: biochemical pActivity 7.01
- NUAK1: biochemical pActivity 8.43
- CSNK1A1L: biochemical pActivity 5.15
- EPHA2: biochemical pActivity 6.1
- WEE1: biochemical pActivity 5.92
- STK32C: biochemical pActivity 5.1
- CDK4: biochemical pActivity 7.46
- CDPK1: biochemical pActivity 8.25
- CDKL2: biochemical pActivity 7.37
- MST1R: biochemical pActivity 5.09
- CDC42BPB: biochemical pActivity 6.0
- CDK16: biochemical pActivity 7.57
- SRC: biochemical pActivity 6.19
- RPS6KA6: biochemical pActivity 6.48
- STAT3: cellular pActivity 8.0
- MAPK10: biochemical pActivity 7.92
- HIPK3: biochemical pActivity 6.6
- LCK (LCK proto-oncogene, Src family tyrosine kinase): biochemical pActivity 6.37
- MAP3K12 (mitogen-activated protein kinase kinase kinase 12): biochemical pActivity 6.08
- TLK1 (tousled like kinase 1): biochemical pActivity 6.96
- GSK3B: biochemical pActivity 5.89
- DCLK3: biochemical pActivity 5.96
- PRKX: biochemical pActivity 7.38
- PIP5K1A: biochemical pActivity 7.44
- EPHB6 (EPH receptor B6): biochemical pActivity 7.01
- MYO3A: biochemical pActivity 6.58
- MARK4: biochemical pActivity 6.92
- RET: biochemical pActivity 7.85
- TXK: biochemical pActivity 6.18
- FGFR4: biochemical pActivity 5.75
- MAP4K2: biochemical pActivity 8.33
- SRPK1: biochemical pActivity 8.0
- FGFR1 (fibroblast growth factor receptor 1): biochemical pActivity 6.51
- MARK3: biochemical pActivity 7.31
- WEE2: biochemical pActivity 5.1
- RPS6KA4: biochemical pActivity 6.85
- STK10: biochemical pActivity 8.24
- PLK1: biochemical pActivity 6.66
- PIM2: biochemical pActivity 6.6
- FLT3: inhibitor, modulator; biochemical pActivity 8.07; cellular pActivity 8.6; drug target
- MAP3K11: biochemical pActivity 7.75
- MAP2K1 (mitogen-activated protein kinase kinase 1): biochemical pActivity 8.46
- NUAK2: biochemical pActivity 9.0
- TYRO3: biochemical pActivity 6.19
- MAP2K2: biochemical pActivity 8.41
- MAP3K6: biochemical pActivity 6.77
- PRKACA: biochemical pActivity 6.66
- LYN: biochemical pActivity 6.72
- EPHA1: biochemical pActivity 6.42
- SIK2: biochemical pActivity 7.82
- PLK4: biochemical pActivity 8.82
- PKN2: biochemical pActivity 8.74
- CDK3: biochemical pActivity 6.38
- CSK: biochemical pActivity 6.58
- ROS1: biochemical pActivity 7.58
- SBK3: biochemical pActivity 6.92
- PRKCI: biochemical pActivity 5.75
- HCK: biochemical pActivity 6.57
- ROCK2: biochemical pActivity 7.15
- EIF2AK2: biochemical pActivity 6.92
- SIK3: biochemical pActivity 6.92
- MAP2K4: biochemical pActivity 8.42
- PLK2: biochemical pActivity 6.48
- EPHA7: biochemical pActivity 6.58
- MATK: biochemical pActivity 6.01
- NEK6: biochemical pActivity 5.36
- MAP3K3: biochemical pActivity 8.22
- BLK: biochemical pActivity 6.8
- CRK2: biochemical pActivity 5.25
- BMPR2: biochemical pActivity 5.82
- NEK1: biochemical pActivity 5.6
- RIPK4: biochemical pActivity 7.89
- PHKG1: biochemical pActivity 9.41
- MEN1: biochemical pActivity 4.8
- FGFR3: biochemical pActivity 6.19
- MAPKAPK2: biochemical pActivity 6.64
- LIMK1: biochemical pActivity 5.8
- PAK3: biochemical pActivity 7.46
- MAP2K5: biochemical pActivity 6.95
- STK39: biochemical pActivity 5.96
- CDK7: biochemical pActivity 7.06
- TYK2: biochemical pActivity 7.82
- MAPK12: biochemical pActivity 6.43
- MYLK4: biochemical pActivity 7.54
- ULK2: biochemical pActivity 7.22
- MAP4K5: biochemical pActivity 7.37
- LTK: biochemical pActivity 6.31
- SRPK3 (SRSF protein kinase 3): biochemical pActivity 7.89
- PRP4K: biochemical pActivity 6.26
- CDK9: biochemical pActivity 6.28
- TNK1: biochemical pActivity 8.03
- CHEK1: biochemical pActivity 8.55
- GSK3A: biochemical pActivity 5.64
- CDK14: biochemical pActivity 6.14
- ACVR1B: biochemical pActivity 7.07
- CAMKK1: biochemical pActivity 7.64
- EPHA5: biochemical pActivity 5.23
- LRRK2: biochemical pActivity 8.52
- SBK1: biochemical pActivity 6.7
- RPS6KA1: biochemical pActivity 6.54
- DYRK1A: biochemical pActivity 7.7; cellular pActivity 7.92
- ABL1: biochemical pActivity 6.01
- GRK4: biochemical pActivity 7.92
- FGR: biochemical pActivity 7.28
- CDK2: biochemical pActivity 7.7
- TAOK2: biochemical pActivity 6.3
- EIF2AK4: biochemical pActivity 8.39
- BMX: biochemical pActivity 6.7
- CHEK2: biochemical pActivity 6.68
- MAPK3: biochemical pActivity 5.01
- MAPK7: biochemical pActivity 5.96
- JAK3: biochemical pActivity 8.64
- TLK2: biochemical pActivity 7.19
- NEK9: biochemical pActivity 5.27
- MAP4K4: biochemical pActivity 7.64
- HTT: biochemical pActivity 5.8
- SRPK2: biochemical pActivity 7.29
- STK16: biochemical pActivity 7.72
- RIPK2: biochemical pActivity 6.19
- EPHA6: biochemical pActivity 5.92
- MAP3K10: biochemical pActivity 7.82
- PTK6: biochemical pActivity 5.77
- MET: biochemical pActivity 6.59
- STK3: biochemical pActivity 8.62
- OXSR1: biochemical pActivity 5.1
- STK24: biochemical pActivity 6.12
- MAPKAPK5: biochemical pActivity 6.03
- BTK: biochemical pActivity 7.18
- INSR: biochemical pActivity 5.96
- TNNI3K (TNNI3 interacting kinase): biochemical pActivity 5.68
- RORC: biochemical pActivity 4.95
- MINK1: biochemical pActivity 8.44
- STAT5A: cellular pActivity 8.0
- STK4: biochemical pActivity 8.52
- CAMK2G: biochemical pActivity 7.04
- PTK2 (protein tyrosine kinase 2): biochemical pActivity 5.96
- SRMS: biochemical pActivity 6.09
- CDKL5: biochemical pActivity 8.0
- CDK8: biochemical pActivity 5.1
- PIP4K2B: biochemical pActivity 7.75
- STK38L: biochemical pActivity 6.43
- PTK2B: biochemical pActivity 7.39
- STK38: biochemical pActivity 6.66
- IKBKB: biochemical pActivity 7.92
- PIK3C2B: biochemical pActivity 5.28
- STK17A: biochemical pActivity 8.47
- DYRK2: biochemical pActivity 7.66
- PRKACB (protein kinase cAMP-activated catalytic subunit beta): biochemical pActivity 6.8
- MAP3K1: biochemical pActivity 5.36
- CLK4: biochemical pActivity 8.52
- FRK: biochemical pActivity 6.13
- TAOK1: biochemical pActivity 7.16
- MUSK: biochemical pActivity 5.39
- CILK1: biochemical pActivity 7.41
- IRAK1: biochemical pActivity 8.21
- HIPK4: biochemical pActivity 6.82
- MAPK8 (mitogen-activated protein kinase 8): biochemical pActivity 7.96
- ZAP70: biochemical pActivity 7.8
- IRAK4: biochemical pActivity 7.91
- CAMKK2: biochemical pActivity 7.82
- MAP3K13: biochemical pActivity 6.47
- AKT3: biochemical pActivity 5.21
- RPS6KA2: biochemical pActivity 6.54
- GRK1: biochemical pActivity 7.62
- TIE1: biochemical pActivity 6.17
- CAMK2D (calcium/calmodulin dependent protein kinase II delta): biochemical pActivity 8.06
- CDKL1: biochemical pActivity 6.31
- ITK: biochemical pActivity 6.54
- STK17B: biochemical pActivity 8.3
- NTRK3: biochemical pActivity 7.85
- MAP3K5 (mitogen-activated protein kinase kinase kinase 5): biochemical pActivity 7.16
- DAPK1 (death associated protein kinase 1): biochemical pActivity 7.1
- CDK6: biochemical pActivity 5.75
- EPHB4: biochemical pActivity 5.16
- GRK7: biochemical pActivity 8.14
- TNK2: biochemical pActivity 7.68
- NEK5: biochemical pActivity 5.25
- JAK1: biochemical pActivity 8.26
- CDK5: biochemical pActivity 6.39
- PHKG2: biochemical pActivity 8.77
- PDGFRB: biochemical pActivity 7.54
- KDR: biochemical pActivity 6.66
- ERN1: biochemical pActivity 8.24
- AURKC: biochemical pActivity 8.39
- MYLK3: biochemical pActivity 7.47
- PDPK1: biochemical pActivity 8.47
- PRKAA1: biochemical pActivity 7.6
- DAPK3: biochemical pActivity 7.09
- ACVRL1: biochemical pActivity 5.66
- ROCK1: biochemical pActivity 7.25
- AURKA: biochemical pActivity 7.8
- CSF1R (colony stimulating factor 1 receptor): biochemical pActivity 6.96; cellular pActivity 7.51
- MYLK2: biochemical pActivity 7.25
- ERBB3: biochemical pActivity 5.26
- TEC: biochemical pActivity 5.92
- NLK (nemo like kinase): biochemical pActivity 6.11
- MAP3K7: biochemical pActivity 8.54
- PAK2: biochemical pActivity 7.37
- ERN2: biochemical pActivity 6.54
- AKT2: biochemical pActivity 5.68
- FES: biochemical pActivity 6.43
- EPHB1: biochemical pActivity 5.28
- EPHB2 (EPH receptor B2): biochemical pActivity 5.16
- MELK: biochemical pActivity 7.58
- PRKD2: biochemical pActivity 8.09
- STK32B: biochemical pActivity 5.23
- RIOK2: biochemical pActivity 5.17
- PIK3CA: biochemical pActivity 5.31
- RIOK1: biochemical pActivity 8.05
- DLK1: biochemical pActivity 6.08
- IGF1R: biochemical pActivity 5.38
- BRSK2 (BR serine/threonine kinase 2): biochemical pActivity 7.8
- ACVR2B: biochemical pActivity 5.42
- HIPK2: biochemical pActivity 6.43
- STK36: biochemical pActivity 5.42
- HIPK1: biochemical pActivity 6.23
- MAPK15: biochemical pActivity 8.31
- MAP3K9: biochemical pActivity 8.46
- CAMK1 (calcium/calmodulin dependent protein kinase I): biochemical pActivity 6.89
- TNKS2: biochemical pActivity 8.18
- DSTYK: biochemical pActivity 8.28
- TEK: biochemical pActivity 6.2
- STK32A: biochemical pActivity 5.68
- MAP2K3: biochemical pActivity 8.3
- CDC42BPA: biochemical pActivity 5.04
- MARK1: biochemical pActivity 7.08
- PI4KB: biochemical pActivity 6.54
- YES1: biochemical pActivity 6.8
- AXL: biochemical pActivity 7.46
- DDR2: biochemical pActivity 6.4
- PKNB: biochemical pActivity 7.26
- BMPR1A (bone morphogenetic protein receptor type 1A): biochemical pActivity 6.02
- STK33: biochemical pActivity 7.58
- FGFR2: biochemical pActivity 6.18
- DDR1: biochemical pActivity 6.29
- TGFBR2: biochemical pActivity 6.27
- PKN3: biochemical pActivity 5.86
- CDK17: biochemical pActivity 6.14
- RPS6KA3: biochemical pActivity 5.89
- FER: biochemical pActivity 7.55
- CSNK2A1: biochemical pActivity 6.37
- CDK15: biochemical pActivity 5.89
- PIM1: biochemical pActivity 6.7
- MKNK1: biochemical pActivity 7.25
- ACVR2A: biochemical pActivity 5.6
- PRKG2: biochemical pActivity 7.6
- AKT1: biochemical pActivity 5.36
- MAK: biochemical pActivity 5.77
- PRKAG2: biochemical pActivity 6.05
- FLT4: biochemical pActivity 7.77
- PKN1: biochemical pActivity 8.28
- DCLK2: biochemical pActivity 5.35
- SGK3 (serum/glucocorticoid regulated kinase family member 3): biochemical pActivity 8.24
- HUNK: biochemical pActivity 6.24
- RIOK3: biochemical pActivity 8.11
- CLK1: biochemical pActivity 8.02
- CDC42BPG: biochemical pActivity 5.6
- EPHA3 (EPH receptor A3): biochemical pActivity 6.8
- CDKL3: biochemical pActivity 6.37
- ANKK1: biochemical pActivity 7.5
- STK35: biochemical pActivity 6.09
- TAOK3: biochemical pActivity 7.07
- NEK2 (NIMA related kinase 2): biochemical pActivity 5.31
- PIK3C2G: biochemical pActivity 6.64
- STK11: biochemical pActivity 7.24
- MAP2K6: biochemical pActivity 7.36
- ACVR1: biochemical pActivity 7.12
